KIAA1549 (Homo sapiens): relations recorded in curated interaction databases

KIAA1549 interacts with AKT1 (BioGRID) [PMID 10869359, 25241761, 28205554]; ALDOA (BioGRID) [PMID 27684187]; AMOT (BioGRID) [PMID 34079125]; ANKFY1 (BioGRID) [PMID 34079125]; AP2B1 (BioGRID) [PMID 27684187]; ARAF (BioGRID) [PMID 17979178, 25241761, 28205554, 28514442, 31980649, 33961781 and 1 more]; ARF5 (BioGRID) [PMID 36736316]; ARF6 (BioGRID) [PMID 34079125]; ARMCX3 (BioGRID) [PMID 28514442, 33961781]; ATAD3A (BioGRID) [PMID 31980649]; ATAD3B (BioGRID) [PMID 31980649]; ATP5F1A (BioGRID) [PMID 27684187]; AURKA (BioGRID) [PMID 28205554]; BAD (BioGRID) [PMID 19667065]; BRAP (BioGRID) [PMID 18332145]; C11orf52 (BioGRID) [PMID 34079125]; CADPS (IntAct/BioGRID/HPRD) [PMID 12421765]; CAV1 (BioGRID) [PMID 34079125]; CCDC88A (BioGRID) [PMID 20936779]; CCT7 (BioGRID) [PMID 27684187]; CDC37 (BioGRID) [PMID 17979178, 27034005, 27684187, 31980649, 33961781]; CDC42 (BioGRID) [PMID 31871319]; CDC73 (IntAct/HPRD) [PMID 16169070]; CEACAM8 (BioGRID) [PMID 33961781]; CFTR (IntAct) [PMID 36012204].
KIAA1549 interacts with COPA (BioGRID) [PMID 27034005]; CPNE3 (BioGRID) [PMID 27034005]; CPVL (BioGRID) [PMID 32707033]; CRBN (BioGRID) [PMID 32778845]; CRTC3 (BioGRID) [PMID 33961781]; CTDSPL (IntAct/BioGRID) [PMID 27880917]; CTSB (BioGRID) [PMID 31980649]; CTSV (BioGRID) [PMID 24412244]; CXADR (BioGRID) [PMID 34079125]; CXCL6 (BioGRID) [PMID 33961781]; CYLD (BioGRID) [PMID 27591049]; DELE1 (BioGRID) [PMID 28514442, 33961781]; DIRAS3 (BioGRID) [PMID 34079125]; DNAJA1 (BioGRID) [PMID 27034005]; DNAJB11 (BioGRID) [PMID 27034005, 31980649]; DNAJB6 (BioGRID) [PMID 27034005]; DNAJC11 (BioGRID) [PMID 27034005]; DNAJC13 (BioGRID) [PMID 27034005]; DNAJC15 (BioGRID) [PMID 27034005]; DNAJC5 (BioGRID) [PMID 33957083]; DSP (BioGRID) [PMID 31980649]; DST (IntAct/BioGRID) [PMID 12421765]; EPRS1 (BioGRID) [PMID 27684187]; EZR (BioGRID) [PMID 34079125]; FAR1 (BioGRID) [PMID 31980649].
KIAA1549 interacts with FARSA (BioGRID) [PMID 27684187]; FASN (BioGRID) [PMID 27684187]; FBP1 (BioGRID) [PMID 24412244]; FBXW7 (BioGRID) [PMID 26898828]; FCN1 (IntAct/BioGRID) [PMID 26186194, 28514442, 33961781]; FKBP5 (BioGRID) [PMID 27034005, 33961781]; FKBPL (BioGRID) [PMID 28514442, 33961781]; FLOT1 (BioGRID) [PMID 34079125]; FNIP1 (BioGRID) [PMID 27353360]; FNIP2 (BioGRID) [PMID 27353360]; GJA1 (BioGRID) [PMID 34079125]; GNAI2 (BioGRID) [PMID 27034005]; GNAS (BioGRID) [PMID 27034005]; GNE (HPRD) [PMID 17118363]; H2AZ1 (BioGRID) [PMID 32707033]; HDLBP (BioGRID) [PMID 36122630, 36244648]; HLA-F (IntAct/BioGRID) [PMID 26186194, 28514442, 33961781]; HMGCS1 (BioGRID) [PMID 19953087]; HMGN1 (BioGRID) [PMID 32707033]; HPX (BioGRID) [PMID 31980649]; HRAS (BioGRID) [PMID 7706312, 9154803, 22605333, 27034005, 28205554, 28514442 and 3 more]; HSD11B2 (BioGRID) [PMID 27034005]; HSD17B3 (BioGRID) [PMID 24412244]; HSP90AA1 (BioGRID) [PMID 22939624, 27034005, 27684187, 28146421, 31980649]; HSP90AB1 (BioGRID) [PMID 17979178, 27684187, 31980649].
KIAA1549 interacts with HSP90AB3P (BioGRID) [PMID 31980649]; HSP90B1 (BioGRID) [PMID 27034005]; HSPA1A (BioGRID) [PMID 17979178, 27684187, 31980649]; HSPA1B (BioGRID) [PMID 17979178, 27684187, 31980649]; HSPA4 (BioGRID) [PMID 27034005, 28146421]; HSPA4L (BioGRID) [PMID 27034005]; HSPA5 (BioGRID) [PMID 17979178, 27034005, 27684187, 31980649]; HSPA6 (BioGRID) [PMID 31980649]; HSPA7 (BioGRID) [PMID 17979178, 27684187, 31980649]; HSPA8 (BioGRID) [PMID 17979178, 27684187, 31980649]; HSPA9 (BioGRID) [PMID 17979178, 27684187, 31980649]; HSPB1 (BioGRID) [PMID 27684187, 31980649]; IGF1R (BioGRID) [PMID 27684187]; IQGAP1 (BioGRID) [PMID 18567582, 27034005, 27684187]; ITCH (BioGRID) [PMID 31015455, 36122630]; ITSN2 (IntAct/BioGRID/HPRD) [PMID 12421765]; JTB (BioGRID) [PMID 33961781]; JUP (BioGRID) [PMID 27684187]; KCNC4 (BioGRID) [PMID 28514442, 33961781]; KCNK3 (IntAct) [PMID 36012204]; KIF14 (BioGRID) [PMID 31586073]; KRAS (BioGRID) [PMID 27034005, 27684187, 28205554, 28514442, 30194290, 31980649 and 2 more]; KSR1 (BioGRID) [PMID 18332145]; LAMP2 (BioGRID) [PMID 34079125]; LAMTOR1 (BioGRID) [PMID 34079125].
KIAA1549 interacts with LATS1 (IntAct/BioGRID) [PMID 24255178, 34079125]; LATS2 (BioGRID) [PMID 24255178, 28205554]; LCK (BioGRID) [PMID 34079125]; LGALS1 (BioGRID) [PMID 33961781]; LGALS3 (IntAct/BioGRID) [PMID 24755837, 26186194, 28514442, 33961781]; LGALS4 (IntAct/HPRD) [PMID 16169070]; LGALS7 (BioGRID) [PMID 33961781]; LGALS7B (BioGRID) [PMID 33961781]; LGALS8 (IntAct/BioGRID) [PMID 26186194, 28514442, 33961781]; LGALS9 (IntAct/BioGRID) [PMID 26186194, 28514442, 33961781]; LIMK1 (BioGRID) [PMID 17979178]; LIPF (BioGRID) [PMID 26186194, 28514442, 33961781]; LRRC73 (BioGRID) [PMID 33961781]; MAP2K1 (BioGRID) [PMID 9733801, 16810323, 16888650, 17979178, 18332145, 19371126 and 10 more]; MAP2K2 (BioGRID) [PMID 17979178, 27034005, 28514442, 31980649, 32707033, 33961781]; MAP2K3 (BioGRID) [PMID 28205554]; MAP2K6 (BioGRID) [PMID 28205554]; MAP2K7 (BioGRID) [PMID 27034005, 30082909]; MAPK1 (BioGRID) [PMID 18567582, 26285778]; MAPK3 (BioGRID) [PMID 24412244, 25241761]; MBD5 (IntAct/BioGRID/HPRD) [PMID 12421765]; MDC1 (BioGRID) [PMID 32707033]; MRAS (BioGRID) [PMID 12138204]; MYO5B (IntAct/BioGRID/HPRD) [PMID 12421765]; MYOF (BioGRID) [PMID 27034005].
KIAA1549 interacts with NANOG (BioGRID) [PMID 30595535]; NCL (BioGRID) [PMID 31980649]; NDUFA4 (BioGRID) [PMID 31980649]; NEDD4L (BioGRID) [PMID 19953087, 31015455]; NME2 (BioGRID) [PMID 27684187]; NOMO1 (BioGRID) [PMID 36736316]; NOMO2 (BioGRID) [PMID 36736316]; NOMO3 (BioGRID) [PMID 36736316]; NRAS (BioGRID) [PMID 7499408, 9368069, 27034005, 30194290, 30639242, 31015455 and 1 more]; OCLN (BioGRID) [PMID 34079125]; OR10A4 (BioGRID) [PMID 33961781]; OR2G6 (BioGRID) [PMID 33961781]; OR51E1 (BioGRID) [PMID 33961781]; OR6A2 (BioGRID) [PMID 33961781]; OR6B1 (BioGRID) [PMID 33961781]; OR7A5 (BioGRID) [PMID 33961781]; P4HB (BioGRID) [PMID 31980649]; PAK2 (BioGRID) [PMID 20936779]; PARD3 (BioGRID) [PMID 34079125]; PARP1 (BioGRID) [PMID 27684187]; PDCD11 (BioGRID) [PMID 27034005]; PEBP1 (BioGRID) [PMID 15886202]; PGAM1 (BioGRID) [PMID 27034005]; PHB1 (BioGRID) [PMID 27034005]; PHKB (BioGRID) [PMID 17979178].
KIAA1549 interacts with PIP4K2C (BioGRID) [PMID 27034005]; PIP5K1A (BioGRID) [PMID 27034005]; PKHD1 (BioGRID) [PMID 34079125]; PLD2 (BioGRID) [PMID 27034005]; PLEKHM3 (BioGRID) [PMID 33961781]; PPP1CA (BioGRID) [PMID 27034005]; PPP2CA (BioGRID) [PMID 31015455]; PPP2CB (BioGRID) [PMID 27034005]; PPP2R2A (BioGRID) [PMID 31015455]; PPP6C (BioGRID) [PMID 27684187]; PRDX2 (BioGRID) [PMID 27684187]; PRKCE (BioGRID) [PMID 16810323]; PRKN (BioGRID) [PMID 35256949]; PSMC4 (BioGRID) [PMID 31980649]; PSME3 (BioGRID) [PMID 35961969]; PTMS (BioGRID) [PMID 32707033]; RAB11A (BioGRID) [PMID 34079125]; RAB1A (BioGRID) [PMID 27684187]; RAB2A (BioGRID) [PMID 34079125]; RAB35 (BioGRID) [PMID 34079125]; RAB3B (BioGRID) [PMID 34079125]; RAB3GAP1 (BioGRID) [PMID 28514442, 33961781]; RAB4A (BioGRID) [PMID 34079125]; RAB5A (BioGRID) [PMID 34079125]; RAB5C (BioGRID) [PMID 34079125].
KIAA1549 interacts with RAB9A (BioGRID) [PMID 34079125]; RAC1 (BioGRID) [PMID 31871319]; RAC3 (BioGRID) [PMID 31871319]; RAD50 (BioGRID) [PMID 27034005]; RAF1 (BioGRID) [PMID 11325826, 18332145, 20212043, 22605333, 23153539, 28514442 and 6 more]; RAP1A (BioGRID) [PMID 10454553, 16507992]; RAP1B (BioGRID) [PMID 27034005]; RAP1GAP (BioGRID) [PMID 11278445]; RASSF1 (BioGRID) [PMID 28205554]; REST (BioGRID) [PMID 27976729]; RHOA (BioGRID) [PMID 31871319]; RHOB (BioGRID) [PMID 31871319, 34079125]; RHOD (BioGRID) [PMID 31871319]; RHOF (BioGRID) [PMID 31871319]; RHOG (BioGRID) [PMID 31871319]; RHOH (BioGRID) [PMID 31871319]; RHOQ (BioGRID) [PMID 31871319]; RND1 (BioGRID) [PMID 31871319]; RND2 (BioGRID) [PMID 31871319]; RND3 (BioGRID) [PMID 31871319]; RNF149 (BioGRID) [PMID 22628551]; RNF43 (BioGRID) [PMID 34702444]; RPS27A (BioGRID) [PMID 31980649]; RPS6KB2 (BioGRID) [PMID 16810323, 25324306]; RPTOR (BioGRID) [PMID 28514442, 31980649].
KIAA1549 interacts with S100P (BioGRID) [PMID 33961781]; SDF2L1 (BioGRID) [PMID 31980649]; SERPINA12 (IntAct/BioGRID) [PMID 28514442, 33961781]; SFN (BioGRID) [PMID 15778465, 27034005, 27684187, 28205554, 31980649]; SLC25A11 (BioGRID) [PMID 31980649]; SLC25A22 (BioGRID) [PMID 31980649]; SLC5A7 (BioGRID) [PMID 33961781]; SMURF2 (BioGRID) [PMID 31015455]; SOD2 (IntAct/HPRD) [PMID 16169070]; SPRY2 (BioGRID) [PMID 19690147]; SPTBN4 (BioGRID) [PMID 31980649]; SSB (BioGRID) [PMID 27684187]; STK11 (BioGRID) [PMID 28205554]; STK3 (BioGRID) [PMID 36038253]; STX7 (BioGRID) [PMID 34079125]; TAF1 (BioGRID) [PMID 31753913]; TERF1 (BioGRID) [PMID 20936779]; TERT (BioGRID) [PMID 28205554]; TGOLN2 (BioGRID) [PMID 35696571]; TMEM17 (IntAct/BioGRID) [PMID 26638075]; TMEM33 (BioGRID) [PMID 31980649]; TRAF2 (BioGRID) [PMID 29748372]; TRAP1 (BioGRID) [PMID 26084290]; TRIM25 (BioGRID) [PMID 29117863]; TXNDC12 (BioGRID) [PMID 31980649].
KIAA1549 interacts with UBA52 (BioGRID) [PMID 31980649]; UBB (BioGRID) [PMID 31980649]; UBC (BioGRID) [PMID 31980649]; UBLCP1 (BioGRID) [PMID 27034005]; USP28 (BioGRID) [PMID 33961781]; VANGL1 (BioGRID) [PMID 27034005]; VIM (BioGRID) [PMID 27034005]; VIRMA (BioGRID) [PMID 29507755]; WDR6 (BioGRID) [PMID 27034005]; WWP1 (BioGRID) [PMID 31015455]; WWP2 (BioGRID) [PMID 31015455]; YWHAB (BioGRID) [PMID 10931830, 15324660, 17353931, 24255178, 27034005, 27684187 and 6 more]; YWHAE (BioGRID) [PMID 17979178, 27034005, 27684187, 28514442, 31980649, 32707033 and 3 more]; YWHAG (BioGRID) [PMID 15324660, 17353931, 17979178, 27034005, 27684187, 28205554 and 6 more]; YWHAH (BioGRID) [PMID 17979178, 27034005, 28514442, 31980649, 32707033, 33961781 and 2 more]; YWHAQ (BioGRID) [PMID 17353931, 17979178, 18332145, 27034005, 27684187, 28514442 and 5 more]; YWHAZ (BioGRID) [PMID 15324660, 17353931, 17979178, 26496610, 27034005, 27684187 and 7 more]; ZBTB16 (IntAct/HPRD) [PMID 16169070]; ZFPL1 (BioGRID) [PMID 34079125]; ZNF189 (BioGRID) [PMID 24412244]; ZNF365 (BioGRID) [PMID 33961781]; ZNF510 (BioGRID) [PMID 24412244].